Phenylketonuria
Homo sapiens, Enrichr library Rare Diseases GeneRIF Gene Lists

Set type: genes associated with a disease
Resource: https://www.ncbi.nlm.nih.gov/gene/about-generif

Genes (37):
- MTR (5-methyltetrahydrofolate-homocysteine methyltransferase)
- PCBD1 (pterin-4 alpha-carbinolamine dehydratase 1)
- MTHFR (methylenetetrahydrofolate reductase)
- DNAJC12 (DnaJ heat shock protein family (Hsp40) member C12)
- CEBPA (CCAAT enhancer binding protein alpha)
- MTRR (5-methyltetrahydrofolate-homocysteine methyltransferase reductase)
- GHRL (ghrelin and obestatin prepropeptide)
- NOS1 (nitric oxide synthase 1)
- ALB (albumin)
- KLF1 (KLF transcription factor 1)
- ZNF469 (zinc finger protein 469)
- APOB (apolipoprotein B)
- HNF1B (HNF1 homeobox B)
- FOLH1 (folate hydrolase 1)
- PTS (6-pyruvoyltetrahydropterin synthase)
- SERPINA1 (serpin family A member 1)
- FXYD2 (FXYD domain containing ion transport regulator 2)
- HLA-DRB1 (major histocompatibility complex, class II, DR beta 1)
- PPARG (peroxisome proliferator activated receptor gamma)
- ACADM (acyl-CoA dehydrogenase medium chain)
- ASS1 (argininosuccinate synthase 1)
- GPX3 (glutathione peroxidase 3)
- QDPR (quinoid dihydropteridine reductase)
- MAOB (monoamine oxidase B)
- SLC7A5 (solute carrier family 7 member 5)
- PRL (prolactin)
- APOE (apolipoprotein E)
- HLA-DQB1 (major histocompatibility complex, class II, DQ beta 1)
- ABCC5 (ATP binding cassette subfamily C member 5)
- HEXB (hexosaminidase subunit beta)
- GCH1 (GTP cyclohydrolase 1)
- GALT (galactose-1-phosphate uridylyltransferase)
- S100B (S100 calcium binding protein B)
- HLA-DQA1 (major histocompatibility complex, class II, DQ alpha 1)
- DMD (dystrophin)
- PAH (phenylalanine hydroxylase)
- CNDP2 (carnosine dipeptidase 2)
